# Long penis

Organism: Homo sapiens
Source: Human Phenotype Ontology gene annotations

Penile length more than 2 SD above the mean for age.

Genes with this phenotype in their diseases (10):
- AKT1 (AKT serine/threonine kinase 1): Proteus syndrome (ORPHA:744, occasional)
- CYP11B1 (cytochrome P450 family 11 subfamily B member 1): congenital adrenal hyperplasia due to 11-beta-hydroxylase deficiency (OMIM:202010, 5/7); Congenital adrenal hyperplasia due to 11-beta-hydroxylase deficiency (ORPHA:90795, frequent)
- ESCO2 (establishment of sister chromatid cohesion N-acetyltransferase 2): Roberts-SC phocomelia syndrome (OMIM:268300); Roberts syndrome (ORPHA:3103, frequent)
- FGFR1 (fibroblast growth factor receptor 1): Trigonocephaly 1 (OMIM:190440)
- INSR (insulin receptor): Rabson-Mendenhall syndrome (OMIM:262190); Donohue syndrome (OMIM:246200); Donohue syndrome (ORPHA:508, frequent); 1 more
- KCNH1 (potassium voltage-gated channel subfamily H member 1): Zimmermann-Laband syndrome 1 (OMIM:135500)
- LHCGR (luteinizing hormone/choriogonadotropin receptor): Familial peripheral male-limited precocious puberty (ORPHA:3000, frequent)
- PLCB4 (phospholipase C beta 4): auriculocondylar syndrome 2B (OMIM:620458, 2/2)
- POLR3A (RNA polymerase III subunit A): Wiedemann-Rautenstrauch syndrome (OMIM:264090, 2/3)
- TBC1D7 (TBC1 domain family member 7): Isolated megalencephaly (ORPHA:2477, frequent)

Identifier: HP:0000040
Synonyms: Enlarged penis
Parent terms: is a Abnormal penis morphology
